# hair cycle (GO:0042633)

Organism: Homo sapiens
Source: miEAA, GO Annotations indirect mature

microRNAs (53):
- hsa-miR-122-5p
- hsa-miR-1236-3p
- hsa-miR-1237-3p
- hsa-miR-124-3p
- hsa-miR-1248
- hsa-miR-142-3p
- hsa-miR-1539
- hsa-miR-15a-5p
- hsa-miR-15b-5p
- hsa-miR-16-5p
- hsa-miR-195-5p
- hsa-miR-3074-5p
- hsa-miR-3124-3p
- hsa-miR-3140-3p
- hsa-miR-3193
- hsa-miR-329-3p
- hsa-miR-330-3p
- hsa-miR-3529-3p
- hsa-miR-3617-5p
- hsa-miR-362-3p
- hsa-miR-3925-5p
- hsa-miR-3927-3p
- hsa-miR-3941
- hsa-miR-3974
- hsa-miR-424-5p
- hsa-miR-4327
- hsa-miR-4643
- hsa-miR-4650-3p
- hsa-miR-4753-3p
- hsa-miR-4768-5p
- hsa-miR-4789-3p
- hsa-miR-4789-5p
- hsa-miR-4799-5p
- hsa-miR-497-5p
- hsa-miR-5003-5p
- hsa-miR-548m
- hsa-miR-578
- hsa-miR-583
- hsa-miR-602
- hsa-miR-603
- hsa-miR-624-3p
- hsa-miR-627-3p
- hsa-miR-641
- hsa-miR-6515-3p
- hsa-miR-6809-3p
- hsa-miR-6831-5p
- hsa-miR-6833-3p
- hsa-miR-6838-5p
- hsa-miR-6868-3p
- hsa-miR-7152-5p
- hsa-miR-8064
- hsa-miR-8485
- hsa-miR-922
